Hivep3 (human immunodeficiency virus type I enhancer binding protein 3)
Mus musculus, DoRothEA, low-confidence levels D and E

Confidence scale: A (highest, curated) to E (lowest, predicted from motifs or co-expression)

Confidence E, positive mode of regulation (200):
Abcc1, Abcf1, Aen, Ak2, Alg8, Apol10a, Apol10b, Apol11a, Apol11b, Apol9a, Apol9b, Arap2, Ascc2, B4galt5, Baiap2, Batf3, Brd4, Bysl, Ca13, Ccdc137, Ccl2, Cd40, Cd44, Cdc7, Cdh3,
Cdk16, Ceacam1, Ceacam10, Ceacam2, Cilp2, Clec16a, Cln6, Clpb, Clstn3, Csf1, Cxadr, Cyth3, Dab2ip, Ddr1, Dennd2d, Dhx37, Dstn, Dtx3l, Efna5, Elk3, Elovl6, Emc1, Ephb2, Ercc1, Evl,
Fam110a, Fjx1, Fmnl3, Frmd8, Frmpd3, Gabre, Gale, Galnt14, Gatad2a, Ggn, Gna15, Gnl3, Gosr2, Gpd2, H13, Heatr1, Hivep1, Hivep2, Hook2, Hps5, Ifi208, Ifi213, Ifi214, Ifnar2, Igsf9,
Il15ra, Il18bp, Il1r1, Il1rap, Il1rl2, Il2rb, Ino80, Kazn, Klhl25, Larp4, Ldlrad3, Lgals8, Limk2, Lmnb1, Lmnb2, Lpcat3, Ltv1, Lypd5, Lzts1, Map2k3, Marchf3, Marcks, Mars1, Mettl1, Mfsd2a,
Mybbp1a, Mycn, Myt1l, Nat10, Nectin1, Nfkb1, Nfkbie, Nkd2, Nkx3-1, Noc2l, Nucleolin, Nup188, Olah, P2ry6, Parp9, Pdcd11, Pde4b, Pdxk, Pdzd2, Pfas, Pgs1, Phyh, Piezo1, Pisd, Plxna1,
Polr3d, Ppard, Pprc1, Prmt2ip, Prrc2a, Ptbp1, Ptpre, Ptprf, Pus1, Pvr, Pygl, Qsox2, R3hdm4, Rai1, Rasa3, Rcc2, Relb, Rhbdf2, Rrp12, Runx1, Sack1g, Sbk1, Sbno2, Scamp4, Sdk2,
Sec61a1, Sema4b, Sema7a, Septin8, Sf3b3, Shb, Shisa5, Sipa1l3, Sirpa, Sirpb1a, Sirpb1b, Sirpb1c, Slc16a7, Slc25a22, Slc2a6, Slc39a1, Slc7a1, Slco3a1, Smarca4, Sp110, Srprb, Ssh1, St3gal1, Stat1, Steap3,
Surf4, Syf2, Tcaf2, Tead4, Tet3, Tlcd3a, Tmem176a, Tmem229b, Tmtc2, Tnfrsf1a, Tnfsf14, Traf3, Trim14, Tymp, Uhrf1, Urb1, Vps37c, Wars1, Wdr4, Wdr45b, Wwc1, Zbed4, Zc3hav1, Zfp385a, Zswim4
